Organism: Mus musculus
Source: Gene Ontology annotations
Aspect: cellular component
Evidence codes: IBA biological aspect of ancestor; IEA electronic annotation; ISO sequence orthology; ISS sequence or structural similarity

Genes annotated directly (5):
- Chga (chromogranin A): is active in, IBA | located in, ISS; ISO
- Clu (clusterin): located in, IEA
- Ctsl (cathepsin L): located in, ISS; IEA
- Dnm1 (dynamin 1): located in, IEA
- Serpine1 (serine (or cysteine) peptidase inhibitor, clade E, member 1): located in, ISO

Further genes annotated to more specific terms (10):
Sri, Dbh, Syt1, Dnajc5, Atp8a1, Slc17a9, Penk, Cyb561, Anxa7, Syt2

GO term: chromaffin granule
Specialized secretory vesicle found in the cells of adrenal glands and various other organs, which is concerned with the synthesis, storage, metabolism, and secretion of epinephrine and norepinephrine.
Identifier: GO:0042583
Parent terms: is a secretory granule
Child terms with annotated genes: chromaffin granule lumen (2); chromaffin granule membrane (9)
